# positive regulation of translation

Organism: Homo sapiens
Source: miEAA, miRPathDB GO Biological process mature

microRNAs (9):
- hsa-miR-125a-5p
- hsa-miR-149-5p
- hsa-miR-16-5p
- hsa-miR-182-5p
- hsa-miR-200c-3p
- hsa-miR-25-3p
- hsa-miR-30a-5p
- hsa-miR-423-3p
- hsa-miR-451a
